OMIM Gene-Disease Associations
Organism: Homo sapiens
Source: Harmonizome
Disease- or phenotype-causing gene mutations for heritable human diseases or phenotypes curated from biomedical publications

NHS (cataract 40, x-linked)
DUOXA2 (thyroid dyshormonogenesis 5)
TMPRSS6 (iron-refractory iron deficiency anemia; IRIDA (Iron-refractory iron deficiency anemia) syndrome is a rare autosomal recessive iron metabolism disorder characterized by iron deficiency anemia (hypochromic, microcytic) that is often unresponsive to oral iron intake and partially responsive to parenteral iron treatment. (Orphanet Rare Disease Ontology, Orphanet_209981))
CYP2A6 (coumarin resistance)
F5, JAK2 ({budd-chiari syndrome})
VAPB (spinal muscular atrophy, late-onset, finkel type)
JAK2, SH2B3 (erythrocytosis, somatic)
ASPG1 ({asperger syndrome susceptibility 1})
TUBB3 (cortical dysplasia, complex, with other brain malformations 1)
FOXRED1, NDUFA2, NDUFA9, NDUFAF6, NDUFS3, NDUFS8 (leigh syndrome due to mitochondrial complex i deficiency)
COL7A1 (epidermolysis bullosa pruriginosa)
CX3CR1 ({coronary artery disease, resistance to})
F11 (factor xi deficiency, autosomal dominant)
MIF ({rheumatoid arthritis, systemic juvenile, susceptibility to})
PROKR2 (hypogonadotropic hypogonadism 3 with or without anosmia)
KISS1R (?precocious puberty, central, 1)
SNCA (parkinson disease 4)
NF1 (neurofibromatosis, familial spinal)
SOX3 (panhypopituitarism, x-linked)
AIS3 ({autoimmune disease, susceptibility to, 3})
IRF8 (immunodeficiency 32b, monocyte and dendritic cell deficiency, autosomal recessive)
RNF6 (esophageal carcinoma, somatic)
HOGA1 (hyperoxaluria, primary, type iii)
CHDS4 ({coronary heart disease, susceptibility to, 4})
TSG11 ({nonsmall cell lung cancer})
CHRNB1, CHRNE, MUSK, RAPSN (myasthenic syndrome, congenital, associated with acetylcholine receptor deficiency)
SDHA (cardiomyopathy, dilated, 1gg)
RTTN (polymicrogyria with seizures)
BCL7A (b-cell non-hodgkin lymphoma, high-grade)
HSPD1 (leukodystrophy, hypomyelinating, 4)
